Organism: Homo sapiens
Source: Harmonizome dataset CTD Gene-Disease Associations
Set type: disease
Association: gene-disease associations by manual literature curation
Measurement: association by literature curation

Genes (32):
- FOS (Fos proto-oncogene, AP-1 transcription factor subunit)
- PRL (prolactin)
- SLC22A1 (solute carrier family 22 member 1)
- KCNH2 (potassium voltage-gated channel subfamily H member 2)
- CASP3 (caspase 3)
- CYP3A4 (cytochrome P450 family 3 subfamily A member 4)
- SLC22A3 (solute carrier family 22 member 3)
- MAPK3 (mitogen-activated protein kinase 3)
- MAPK1 (mitogen-activated protein kinase 1)
- POMC (proopiomelanocortin)
- SLC22A2 (solute carrier family 22 member 2)
- CYP2D6 (cytochrome P450 family 2 subfamily D member 6 (gene/pseudogene))
- REN (renin)
- TNF (tumor necrosis factor)
- HCN4 (hyperpolarization activated cyclic nucleotide gated potassium channel 4)
- DRD2 (dopamine receptor D2)
- CASP7 (caspase 7)
- SCN5A (sodium voltage-gated channel alpha subunit 5)
- NPPA (natriuretic peptide A)
- AVP (arginine vasopressin)
- CCL2 (C-C motif chemokine ligand 2)
- NFKBIA (NFKB inhibitor alpha)
- IL1B (interleukin 1 beta)
- SLC22A4 (solute carrier family 22 member 4)
- DRD1 (dopamine receptor D1)
- CAT (catalase)
- ABCB1 (ATP binding cassette subfamily B member 1)
- IL6 (interleukin 6)
- BAX (BCL2 associated X, apoptosis regulator)
- CYP1A2 (cytochrome P450 family 1 subfamily A member 2)
- NR1I2 (nuclear receptor subfamily 1 group I member 2)
- ADRA1B (adrenoceptor alpha 1B)

Gene list: Sinus Arrest, Cardiac
Link: http://ctdbase.org/detail.go?type=disease&acc=MESH:D054138
